# Mo-molybdopterin cofactor biosynthetic process

Organism: Pseudomonas aeruginosa PAO1
Source: Gene Ontology annotations
Aspect: biological process
Evidence codes: IBA biological aspect of ancestor; IEA electronic annotation

The chemical reactions and pathways resulting in the formation of the Mo-molybdopterin cofactor, essential for the catalytic activity of some enzymes. The cofactor consists of a mononuclear molybdenum (Mo) ion coordinated by one or two molybdopterin ligands.

Genes annotated directly (1):
- moeA1 (molybdenum cofactor biosynthesis protein A): involved in, IBA; IEA

Genes annotated directly: involved in, IEA (7):
- moaE (molybdopterin converting factor large subunit)
- mobA (molybdenum cofactor guanylyltransferase)
- moaC (molybdenum cofactor biosynthesis protein MoaC)
- PA5180 (hypothetical protein)
- napA (nitrate reductase catalytic subunit)
- moaB1 (molybdopterin biosynthesis protein B)
- moaB2 (molybdopterin biosynthesis protein B)

Genes annotated directly: involved in, IEA; IBA (4):
moaA1 moaA2 moaD moeA2

Further genes annotated to more specific terms (1):
PA1090

Identifier: GO:0006777
Synonyms: Mo-molybdopterin cofactor anabolism; Mo-molybdopterin cofactor biosynthesis; Mo-molybdopterin cofactor formation; Mo-molybdopterin cofactor synthesis; Moco biosynthesis; Moco biosynthetic process
Parent terms: is a Mo-molybdopterin cofactor metabolic process; is a molybdopterin cofactor biosynthetic process
Child terms with annotated genes: bis(molybdopterin guanine dinucleotide)molybdenum biosynthetic process (1); Mo(VI)-molybdopterin cytosine dinucleotide biosynthetic process (1)
